GO term: iron-sulfur cluster chaperone activity
Species: Nakaseomyces glabratus CBS 138
Database: Gene Ontology annotations
Description: Binding to an iron-sulfur cluster and delivering it to an acceptor molecule.
Identifier: GO:0140132
Synonyms: iron-sulfur cluster carrier activity
Parent terms: is a metallochaperone activity
Aspect: molecular function
Evidence codes: IEA electronic annotation

Genes annotated directly (1):
- CAGL0M02629g: enables, IEA
